Organism: Homo sapiens
Source: miEAA, GO Annotations indirect mature

microRNAs (86):
hsa-miR-1227-3p hsa-miR-1267 hsa-miR-1277-5p hsa-miR-129-5p hsa-miR-1299 hsa-miR-132-3p hsa-miR-16-1-3p hsa-miR-1827 hsa-miR-190a-3p hsa-miR-1910-3p hsa-miR-1915-3p hsa-miR-212-3p hsa-miR-223-5p hsa-miR-2467-3p hsa-miR-25-3p hsa-miR-2681-5p hsa-miR-32-5p hsa-miR-323b-3p hsa-miR-335-5p hsa-miR-3612 hsa-miR-363-3p hsa-miR-363-5p hsa-miR-367-3p hsa-miR-367-5p hsa-miR-3672
hsa-miR-377-5p hsa-miR-379-3p hsa-miR-380-3p hsa-miR-3924 hsa-miR-411-3p hsa-miR-421 hsa-miR-4257 hsa-miR-4294 hsa-miR-4325 hsa-miR-4423-5p hsa-miR-4495 hsa-miR-4497 hsa-miR-4537 hsa-miR-4640-3p hsa-miR-4659a-3p hsa-miR-4659b-3p hsa-miR-4691-5p hsa-miR-4709-5p hsa-miR-4710 hsa-miR-4782-5p hsa-miR-5011-5p hsa-miR-505-3p hsa-miR-511-3p hsa-miR-511-5p hsa-miR-516b-5p
hsa-miR-5186 hsa-miR-548a-3p hsa-miR-548ar-3p hsa-miR-548az-3p hsa-miR-548e-3p hsa-miR-548f-3p hsa-miR-550b-2-5p hsa-miR-5582-3p hsa-miR-5706 hsa-miR-6086 hsa-miR-630 hsa-miR-650 hsa-miR-6501-5p hsa-miR-6511a-5p hsa-miR-6516-3p hsa-miR-6745 hsa-miR-6749-3p hsa-miR-676-5p hsa-miR-6764-5p hsa-miR-6792-3p hsa-miR-6793-3p hsa-miR-6798-3p hsa-miR-6812-3p hsa-miR-6830-3p hsa-miR-6832-3p
hsa-miR-6864-3p hsa-miR-6875-3p hsa-miR-6880-5p hsa-miR-7159-5p hsa-miR-744-3p hsa-miR-7703 hsa-miR-7855-5p hsa-miR-8055 hsa-miR-892a hsa-miR-92a-3p hsa-miR-92b-3p

microRNA set: positive regulation of Fc receptor mediated stimulatory signaling pathway (GO:0060369)
